Organism: Homo sapiens
Source: Harmonizome dataset HPO Gene-Disease Associations
Set type: phenotype
Association: gene-phenotype associations by mapping disease genes to disease phenotypes
Measurement: association by data aggregation

Genes (187):
ERCC3, DNASE1L3, PIK3R1, FGA, FAM111B, IL36RN, KRT16, IL7R, CD79B, PRTN3, SRD5A3, CHST14, CTSC, MIF, CD79A, LBR, ECM1, TNFRSF1A, IL10RA, HLA-DRB1, GJB3, ADAM17, GATA3, WAS, TBX1,
ERCC2, GNA11, STAT4, EBP, HLCS, CYBA, SDHA, ARVCF, KRT10, CARD9, STAT1, IKBKG, CASP8, HLA-DPB1, UBE3B, SUOX, TRAF6, FAT4, CIITA, GP1BB, RFX5, UROD, GLUL, TMC8, PI3,
SLC39A4, C5, TP63, HIRA, HPGD, KRT1, CTLA4, FGFR2, SAT1, IL6, WIPF1, NSDHL, AIRE, SMARCA2, PTPN22, PSMB8, H6PD, HDAC4, CASR, NCF2, SPINK5, MEFV, RAG1, PSENEN, NOD2,
LPIN2, EDA, KIF11, APOA1, PRKACA, GNPTG, DHCR7, TLR4, MVK, ARID1B, MCCC2, TCF3, CCBE1, SHOC2, FLG, IL17F, SBDS, SLCO2A1, CLEC7A, TMC6, BLNK, BTK, PIGA, NCF4, PTPRC,
CFI, GJB4, KANSL1, RBCK1, PAH, DOCK8, ALAD, ADA2, CARD14, HLA-B, GJB2, IL12RB2, PEPD, TRPM1, PGM3, LYZ, TGM1, EDAR, ALAS2, ZAP70, IFIH1, PAPSS2, ZNF750, CYP4F22, PSTPIP1,
IL17RA, IL23R, TRAF3IP2, MBTPS2, GNPTAB, FOXP3, FERMT1, MEIS2, SLC30A2, SDHC, HFE, BRAF, WNT4, FECH, IGHM, AIP, AGA, GTF2H5, LRRC8A, COX4I2, MNX1, RFXANK, NSUN2, AK2, SLC6A19,
PDGFRA, KRT9, IGHV4-34, IGLL1, GJC2, SDHB, WNT10A, LYST, COMT, CYBB, BTD, LMBRD1, IL2RG, SH3PXD2B, RAG2, NIPAL4, PSEN1, EPG5, STAT3, CD3G, EDARADD, ABCC6, KRT5, LIG4, UFD1,
IL10, PCCA, NCF1, DCLRE1C, LHCGR, RBM8A, PCCB, KIT, C4A, HLA-DQB1, DSG1, RFXAP

Set: inflammatory abnormality of the skin
Link: http://compbio.charite.de/hpoweb/showterm?id=HP:0011123
